Disease: autosomal dominant hypocalcemia 1
Species: Mus musculus
Database: Alliance of Genome Resources disease annotations
Description: An autosomal dominant hypocalcemia disease that has material basis in heterozygous mutation in the calcium sensing receptor gene (CASR) on chromosome 3q21.
Identifier: DOID:0090107
Synonyms: familial hypocalcemia; hypercalciuric hypocalcemia; Hypercalciuric Hypocalcemia, Familial; HYPOC1; hypoparathyroidism, autosomal dominant
Parent terms: is a autosomal dominant hypocalcemia; is a hypoparathyroidism; is a Hypercalciuria
Evidence codes: IEA electronic annotation; TAS traceable author statement

Associated genes (1):
- Casr (calcium-sensing receptor): implicated via orthology, IEA based on CASR (Hsa) | implicated, TAS (Casr<Nuf>) PMID:15347804
